# TGF beta signaling pathway

Organism: Homo sapiens
Source: Harmonizome dataset WikiPathways Pathways 2024
Set type: pathway
Association: protein-pathway associations from curated pathways
Measurement: association by literature curation

Genes (132):
PIAS2, E2F4, SOS1, PTK2, ATF3, EP300, TGFBR3, MAP2K4, TFDP1, GRB2, RBL1, RBX1, CCND1, TGFB1, PIK3R2, SNW1, BTRC, SPTBN1, ZFYVE16, PIAS1, RBL2, TGFB1I1, RNF111, JUNB, ITCH,
MAPK14, CUL1, MAP3K7, CREBBP, MAP2K6, AKT1, SKP1, NEDD4L, UBE2I, COL1A2, MAPK1, MYC, SNIP1, SIK1, HGS, TGFBR1, JUND, TAB1, MAPK8, JUN, SHC1, MEF2C, MAP4K1, E2F5, APP,
SMAD4, FOXH1, ZEB2, ATF2, SUMO1, TGIF1, NUP214, MMP1, ETS1, FN1, PAK2, KLF6, MMP12, DCP1A, STAMBPL1, PJA1, LIMK2, YAP1, EID2, SKI, ITGB3, CDK1, CITED1, MEF2A, KLF10,
SMURF2, PARD6A, ZEB1, CCNB2, TGFBR2, TERT, ITGB4, PDK1, KLF11, HDAC1, COPS5, MAP2K3, SMURF1, SKIL, MAP2K1, STRAP, FOS, WWP1, MET, RAF1, UCHL5, SRC, SMAD7, MAPK9, PRKAR2A,
RHOA, ITGB1, ZFYVE9, CDC42, PIK3R1, SMAD2, ROCK1, BCAR1, ITGA2, RUNX2, CAV1, SP1, MAPK4, TP53, RAC1, AXIN1, TRAP1, PML, THBS1, FOXP3, CDKN1A, SIN3A, FOSB, DAB2, CDKN2B,
SMAD3, TRAF6, TNC, MAP2K2, PPM1A, NEDD9, NUP153

Link: https://www.wikipathways.org/pathways/WP366.html
